store-operated calcium channel activity
Macaca mulatta, Gene Ontology annotations

A ligand-gated ion channel activity which transports calcium in response to emptying of intracellular calcium stores.

Identifier: GO:0015279
Parent terms: is a calcium channel activity
Aspect: molecular function
Evidence codes: IBA biological aspect of ancestor; IEA electronic annotation

Genes annotated directly (3):
- TRPC5 (transient receptor potential cation channel subfamily C member 5): enables, IBA
- TRPC7 (transient receptor potential cation channel subfamily C member 7): enables, IBA
- STIM2 (stromal interaction molecule 2): enables, IEA

Genes annotated directly: enables, IBA; IEA (7):
ORAI1, ORAI2, ORAI3, TRPC1, TRPC3, TRPC4, TRPC6
